Organism: Drosophila melanogaster
Source: FlyEnrichr library GO Biological Process GeneRIF Predicted zscore
Set type: genes predicted for the term from their co-expression with genes already linked to it

Genes (108):
ALiX, betaTub97EF, Buffy, Burs, CG42637, CG6178, CHMP2B, cpa, CrebB, crq, cv-2, dia, Dif, dl, Dredd, EndoGI, esg, Ets21C, exex, fbl, foxo, Fst, Gadd45, Galphaf, GATAe,
Gclc, GEFmeso, Gk1, GlcT, Gmap, Gpat4, Graf, Grip, Hnf4, Hr96, hry, Idgf1, Indy, insc, IP3K2, Irk1, Itgbn, Jra, l(2)gd1, LamC, Lapsyn, Lerp, Lfg, Lip4, Mctp,
Mdr50, mesh, mew, Mfe2, Mlc-c, Mmp1, MTF-1, mthl10, Myd88, Myo31DF, Myo61F, mys, p38a, Pak3, peb, Pebp1, pes, PGRP-LA, PGRP-LB, PGRP-LC, PGRP-LF, PGRP-SD, pHCl-2, pirk, Pld,
Prestin, puc, Rab6, Rab7, Rab9, Rac2, Rbsn-5, ref(2)P, Rel, scb, schlank, shrb, SLC22A, Socs36E, Sox21a, Sply, Spn42Da, Ssk, stac, Stat92E, stck, Su(dx), Syb, Tep4, Thor,
Trpml, upd3, Vps2, WASp, wdp, whd, Xbp1, Zip89B

Gene list: activation of immune response (GO:0002253)
